regulation of vesicle-mediated transport
Candidozyma auris, Gene Ontology annotations

Any process that modulates the rate, frequency, or extent of vesicle-mediated transport, the directed movement of substances, either within a vesicle or in the vesicle membrane, into, out of or within a cell.

Identifier: GO:0060627
Parent terms: is a regulation of cellular process; is a regulation of transport
Regulates: regulates vesicle-mediated transport
Child terms with annotated genes: regulation of exocytosis (3); regulation of Golgi to plasma membrane protein transport (1); regulation of endocytic recycling (1)
Aspect: biological process
Evidence codes: IEA electronic annotation

Genes annotated directly (1):
- B9J08_000269: acts upstream of or within, IEA

Further genes annotated to more specific terms (3):
B9J08_000822 B9J08_002223 B9J08_005071
